# septin ring assembly

Organism: Escherichia coli K-12
Source: Gene Ontology annotations
Aspect: biological process
Evidence codes: IBA biological aspect of ancestor; IDA direct assay

The aggregation, arrangement and bonding together of septins and associated proteins to form an organized structure resembling a ring at the cell cortex.

Genes annotated directly (1):
- zapA (cell division protein ZapA): acts upstream of or within, IDA PMID:15630023 | involved in, IBA

Identifier: GO:0000921
Parent terms: is a septin ring organization; is a protein-containing complex assembly; is a membraneless organelle assembly
